Organism: Caenorhabditis elegans
Source: Alliance of Genome Resources disease annotations
Evidence codes: IEA electronic annotation

Associated genes (5):
- hmp-2 (Armadillo/beta-catenin-like repeat protein;Beta-catenin-like protein hmp-2): marker via orthology, IEA based on CTNNB1 (Hsa)
- nap-1 (Nucleosome assembly protein 1-like 1): marker via orthology, IEA based on NAP1L1 (Hsa)
- sem-4 (Spalt-like protein sem-4): marker via orthology, IEA based on SALL1 (Hsa), SALL4 (Hsa)
- spop-1 (Speckle-type POZ protein homolog): marker via orthology, IEA based on SPOP (Hsa)
- zfh-2 (Zinc Finger and Homeobox;Zinc finger homeobox protein 4;Zinc finger protein): marker via orthology, IEA based on ZFHX3 (Hsa)

Disease: hepatoblastoma
A malignant neoplasm occurring in young children, primarily in the liver, composed of tissue resembling embryonal or fetal hepatic epithelium, or mixed epithelial and mesenchymal tissues. (Stedman, 25th ed)
Identifier: DOID:687
Synonyms: HBL; hepatoblastomas
Parent terms: is a liver cancer; is a Complex and Mixed Neoplasms
